Organism: Homo sapiens
Source: ChEA3 tissue library, upper GI
Content: genes co-expressed with the factor in samples of this tissue

Co-expressed genes (300):
OLIG3, RP11-51C14.1, RP11-1079K10.1, RP11-107F6.4, RP11-49P4.7, MTND5P28, ISM2, NDUFB4P3, CACYBPP2, RP3-401D24.1, RP11-941H19.2, THRAP3P1, AC087163.2, SLC39A12, TUBBP8, GAPDHP70, ZFYVE9P1, SEPTIN7P8, DCLK3, RP5-1099D15.1, CTD-2026G22.1, HNRNPCP3, GOLT1A, MTND4P16, APOBEC3H,
RP11-439L8.2, MTND5P26, PAX8, EEF1GP4, CUZD1, CYREN, SPEF1, RP11-178C3.1, F13B, CH507-42P11.1, KRT1, TET1P1, PIN4P1, PTPRN, UQCC4, ZNF513, ZNF573, AKAP3, TOP3BP1, RP1-168P16.3, SYT8, RPL37P3, SPATC1L, WBP11P1, RPL12P11,
DNAAF3, FAM131C, C11orf16, CITED1, ESM1, CTD-2666L21.2, FAM162B, MYH15, TEKT4, GIMAP5, DCST2, PRDM15, TEX26, DNASE1L3, ACOT4, RP11-456P18.2, SAMD7, CENPS, RP1-96H9.5, RCVRN, ABCC13, IDNK, ANKRD19P, AC010091.1, DYDC1,
RNASEH1, CPZ, ZFP91-CNTF, FBXO27, SMARCD3, CFAP126, SSX2, CCDC13, EVX2, C2CD4B, GYPE, RASSF10, KCNC3, GNA14, R3HDM2P2, MYL4, C8orf48, OLIG2, EBLN2, ADGRG7, DYNLT4, MMEL1, UBE2O, ABCA11P, LRFN3,
ZSCAN21, PPM1H, PTMAP8, NOX1, TGDS, RP11-1348G14.1, MSL3B, TMEM161BP1, CGB2, TLR7, DDAH1, DCAF12, PRXL2C, GLP2R, PDCD6IPP2, MARK2P4, GRK5, RPS15AP12, AC010886.2, AL596220.1, SLC16A7, RP11-478B9.2, TEKT2, LEMD1, TCERG1L,
SYF2, CCND3, STOX2, BRINP1, MEGF6, RP4-539M6.19, ZNF274, CTD-2301A4.3, PRAMEF17, RPL31P35, RP11-51F16.8, RP4-799P18.5, HBG1, ELOVL2, CABCOCO1, GUSBP1, CH17-60O17.11, IGHVII-44-2D, RPS4XP19, RP11-10D7.5, KRTAP4-16, FASLG, GPX6, RP11-146B14.1, FAM86C2P,
MRLN, HSD17B10, NCLN, WSCD1, HMGB1P39, PRDX5, AC005262.4, RPL24P7, ST8SIA3, KATNB1, FBXO16, LCORL, EDN1, FIMP1, ONECUT2, ADAMTS12, AC006386.1, AC012005.1, RPS10P5, RPL13P12, ZNF232, COA3, RAB15, ZNF775, NPAP1,
CYS1, PLA2G4D, WDR93, SLC35G3, EPHA6, BARX2, ASF1B, ZDHHC6, CNOT6, ROPN1L, MRE11, LRRC46, PAX3, SLC26A6, NPTX2, RP1-130L23.1, PRDM8, NOD2, RPL3P9, RRAGC, OSBPL5, PRDM7, TTC4, THNSL2, EARS2,
POLM, GABARAPL2, CDC42P6, HSF1, RP13-228J13.5, MIGA2, FRAT2, RUMY3, CATSPERD, RP11-492D6.3, HDAC8, CTC-398G3.2, SSX2B, FBXO7, EEF1A1P19, TRIM26, GPR26, ATP1A4, RP11-643G16.4, TMEM108, MED16, GCH1, PPM1G, CRB1, EEF1GP5,
ADSS2, SBK1, ZNF747, FRMPD2, KCTD18, ANKRD42, ZYG11A, POPDC1, P4HA2, NRROS, TFAP2C, C12orf56, DTNBP1, MSANTD3, CLPX, PTCHD1, FOXG1, PARN, MRPS7, RBM22, RP11-73B8.1, MED10, GON7, C8orf58, RP11-321N4.5,
IGF2BP3, HPX, AC019109.1, BBS10, RAB9B, SPATS1, PPM1E, TUBB1, RBFOX1, PSG5, CD160, OPRM1, PPP1R13L, SAMTOR, ZNF223, STK36, MTCP1, PHYHIPL, TTC39A, HBG2, FAM181B, CCDC90B, GABRA1, GNA13, CCDC89,
RP11-367G18.2, HBA2, BORCS8, CBARP, ASCC3, ECHDC3, EEF1GP1, AKAP19, RP11-353N4.5, RFLNB, UXS1, STOML3, TLCD5, WWP1, DYDC2, PPP2R3C, KCNK12, H3C10, NELFE, REDIC1, BOD1, JADE3, ZNF717, SUPT20H, CD200R1

Transcription factor: HES5 (hes family bHLH transcription factor 5)
